Anovulatory (finding)
Homo sapiens, DisGeNET, all sources

UMLS: C0429468
Class: Disease or Syndrome

Score below 0.1, mostly text-mined (55):
- BRD2 (bromodomain containing 2)
- AMH (anti-Mullerian hormone)
- FSHR (follicle stimulating hormone receptor)
- DRD3 (dopamine receptor D3)
- FOXO1 (forkhead box O1)
- NPPC (natriuretic peptide C)
- NPR2 (natriuretic peptide receptor 2)
- PCOS1 (polycystic ovary syndrome 1)
- BMP15 (bone morphogenetic protein 15)
- RUNX3 (RUNX family transcription factor 3)
- MAP3K8 (mitogen-activated protein kinase kinase kinase 8)
- CYP2B6 (cytochrome P450 family 2 subfamily B member 6)
- CYP11A1 (cytochrome P450 family 11 subfamily A member 1)
- CYP19A1 (cytochrome P450 family 19 subfamily A member 1)
- DRD2 (dopamine receptor D2)
- EPHA7 (EPH receptor A7)
- ESR1 (estrogen receptor 1)
- F12 (coagulation factor XII)
- GDF9 (growth differentiation factor 9)
- GNRHR (gonadotropin releasing hormone receptor)
- NR3C1 (nuclear receptor subfamily 3 group C member 1)
- IL1B (interleukin 1 beta)
- INS (insulin)
- INSR (insulin receptor)
- IRS1 (insulin receptor substrate 1)
- LHCGR (luteinizing hormone/choriogonadotropin receptor)
- LOX (lysyl oxidase)
- MMP9 (matrix metallopeptidase 9)
- MPO (myeloperoxidase)
- OXTR (oxytocin receptor)
- FURIN (furin, paired basic amino acid cleaving enzyme)
- PGR (progesterone receptor)
- PHB1 (prohibitin 1)
- MAPK3 (mitogen-activated protein kinase 3)
- PRL (prolactin)
- PTEN (phosphatase and tensin homolog)
- SLC2A4 (solute carrier family 2 member 4)
- STAU1 (staufen double-stranded RNA binding protein 1)
- TRH (thyrotropin releasing hormone)
- VEGFA (vascular endothelial growth factor A)
- IRS2 (insulin receptor substrate 2)
- SQSTM1 (sequestosome 1)
- PAPSS2 (3'-phosphoadenosine 5'-phosphosulfate synthase 2)
- ADIPOQ (adiponectin, C1Q and collagen domain containing)
- ATG5 (autophagy related 5)
- ATG13 (autophagy related 13)
- RB1CC1 (RB1 inducible coiled-coil 1)
- GABARAP (GABA type A receptor-associated protein)
- ATG14 (autophagy related 14)
- RNU1-1 (RNA, U1 small nuclear 1)
- NEUROG3 (neurogenin 3)
- SH3GLB1 (SH3 domain containing GRB2 like, endophilin B1)
- DENND1A (DENN domain containing 1A)
- KISS1R (KISS1 receptor)
- AOPEP (aminopeptidase O (putative))
